GO term: collagen biosynthetic process
Species: Homo sapiens
Database: Gene Ontology annotations
Description: The chemical reactions and pathways resulting in the formation of collagen, any of a group of fibrous proteins of very high tensile strength that form the main component of connective tissue in animals. Collagen is highly enriched in glycine (some regions are 33% glycine) and proline, occurring predominantly as 3-hydroxyproline (about 20%).
Identifier: GO:0032964
Synonyms: collagen anabolism; collagen biosynthesis; collagen formation; collagen synthesis
Parent terms: is a biosynthetic process; is a collagen metabolic process
Aspect: biological process
Evidence codes: IBA biological aspect of ancestor; IDA direct assay; IEA electronic annotation; IMP mutant phenotype; ISS sequence or structural similarity; TAS traceable author statement

Genes annotated directly (13):
- ADAMTS3 (ADAM metallopeptidase with thrombospondin type 1 motif 3): involved in, IDA (has input UniProtKB:P05539) PMID:11408482
- PLOD3 (procollagen-lysine,2-oxoglutarate 5-dioxygenase 3): involved in, IMP PMID:10934207; IDA PMID:9582318; IDA PMID:9724729; IEA
- TMEM131 (transmembrane protein 131): involved in, IMP PMID:32095531; IBA
- P3H3 (prolyl 3-hydroxylase 3): involved in, ISS; IEA
- P3H4 (prolyl 3-hydroxylase family member 4 (inactive)): involved in, ISS; IEA
- COL5A1 (collagen type V alpha 1 chain): involved in, IMP PMID:11278977; IMP PMID:15095409
- TRAPPC8 (trafficking protein particle complex subunit 8): involved in, IMP PMID:32095531
- PCOLCE (procollagen C-endopeptidase enhancer): involved in, TAS PMID:7523404
- PLOD2 (procollagen-lysine,2-oxoglutarate 5-dioxygenase 2): involved in, IDA PMID:9054364; IEA; ISS PMID:9582318
- RCN3 (reticulocalbin 3): involved in, IMP PMID:28939891
- COL1A1 (collagen type I alpha 1 chain): involved in, IMP PMID:15095409
- PLOD1 (procollagen-lysine,2-oxoglutarate 5-dioxygenase 1): involved in, IDA PMID:8621606; IDA PMID:9724729; IEA; ISS PMID:9582318
- TRAM2 (translocation associated membrane protein 2): involved in, IMP PMID:14749390
